KAT7 (lysine acetyltransferase 7)
Homo sapiens, TransmiR v3, ChIP-seq

Level 1: binding at a predicted promoter (219):
hsa-let-7a-1, hsa-let-7a-3, hsa-let-7b, hsa-let-7d, hsa-let-7f-1, hsa-let-7g, hsa-let-7i, hsa-mir-10392, hsa-mir-10393, hsa-mir-10394, hsa-mir-10395, hsa-mir-10396a, hsa-mir-10399, hsa-mir-103a-1, hsa-mir-10400, hsa-mir-107, hsa-mir-1179, hsa-mir-1182, hsa-mir-12119, hsa-mir-12122, hsa-mir-12136, hsa-mir-1225, hsa-mir-1229, hsa-mir-1233-1, hsa-mir-1234,
hsa-mir-1244-1, hsa-mir-1248, hsa-mir-1268b, hsa-mir-128-1, hsa-mir-1281, hsa-mir-1282, hsa-mir-1288, hsa-mir-1289-1, hsa-mir-129-2, hsa-mir-1302-10, hsa-mir-1302-2, hsa-mir-1302-3, hsa-mir-1303, hsa-mir-1304, hsa-mir-1469, hsa-mir-151a, hsa-mir-1537, hsa-mir-15b, hsa-mir-16-2, hsa-mir-1910, hsa-mir-219a-1, hsa-mir-26a-2, hsa-mir-2909, hsa-mir-3064, hsa-mir-31,
hsa-mir-3128, hsa-mir-3133, hsa-mir-3136, hsa-mir-3150a, hsa-mir-3153, hsa-mir-3155a, hsa-mir-3164, hsa-mir-3173, hsa-mir-3176, hsa-mir-3177, hsa-mir-3180-1, hsa-mir-3180-5, hsa-mir-3188, hsa-mir-3198-2, hsa-mir-32, hsa-mir-33a, hsa-mir-33b, hsa-mir-3605, hsa-mir-3610, hsa-mir-3619, hsa-mir-3620, hsa-mir-3621, hsa-mir-3648-2, hsa-mir-3652, hsa-mir-3654,
hsa-mir-3657, hsa-mir-3661, hsa-mir-3677, hsa-mir-3678, hsa-mir-3680-2, hsa-mir-3908, hsa-mir-3912, hsa-mir-3913-1, hsa-mir-3913-2, hsa-mir-3921, hsa-mir-3940, hsa-mir-4292, hsa-mir-4427, hsa-mir-4442, hsa-mir-4444-1, hsa-mir-4449, hsa-mir-4469, hsa-mir-4473, hsa-mir-4474, hsa-mir-4477a, hsa-mir-4479, hsa-mir-4486, hsa-mir-4499, hsa-mir-4505, hsa-mir-4515,
hsa-mir-455, hsa-mir-4633, hsa-mir-4657, hsa-mir-4658, hsa-mir-4664, hsa-mir-4666a, hsa-mir-4672, hsa-mir-4676, hsa-mir-4688, hsa-mir-4701, hsa-mir-4742, hsa-mir-4745, hsa-mir-4746, hsa-mir-4753, hsa-mir-4754, hsa-mir-4755, hsa-mir-4761, hsa-mir-4762, hsa-mir-4763, hsa-mir-4775, hsa-mir-4793, hsa-mir-4797, hsa-mir-4799, hsa-mir-5047, hsa-mir-5188,
hsa-mir-548ar, hsa-mir-548au, hsa-mir-548c, hsa-mir-548s, hsa-mir-553, hsa-mir-555, hsa-mir-558, hsa-mir-5582, hsa-mir-5587, hsa-mir-5690, hsa-mir-5692c-2, hsa-mir-5696, hsa-mir-5699, hsa-mir-576, hsa-mir-579, hsa-mir-582, hsa-mir-583, hsa-mir-590, hsa-mir-598, hsa-mir-6075, hsa-mir-6080, hsa-mir-6090, hsa-mir-612, hsa-mir-613, hsa-mir-619,
hsa-mir-621, hsa-mir-629, hsa-mir-630, hsa-mir-643, hsa-mir-644a, hsa-mir-6504, hsa-mir-6511a-1, hsa-mir-6511b-1, hsa-mir-670, hsa-mir-671, hsa-mir-6726, hsa-mir-6728, hsa-mir-6733, hsa-mir-6734, hsa-mir-6742, hsa-mir-6747, hsa-mir-6763, hsa-mir-6764, hsa-mir-6765, hsa-mir-6767, hsa-mir-6770-1, hsa-mir-6773, hsa-mir-6775, hsa-mir-6776, hsa-mir-6777,
hsa-mir-6778, hsa-mir-6780b, hsa-mir-6786, hsa-mir-6797, hsa-mir-6806, hsa-mir-6807, hsa-mir-6808, hsa-mir-6819, hsa-mir-6821, hsa-mir-6822, hsa-mir-6832, hsa-mir-6835, hsa-mir-6842, hsa-mir-6846, hsa-mir-6849, hsa-mir-6850, hsa-mir-6852, hsa-mir-6853, hsa-mir-6856, hsa-mir-6857, hsa-mir-6859-2, hsa-mir-6862-2, hsa-mir-6869, hsa-mir-6874, hsa-mir-6875,
hsa-mir-6886, hsa-mir-6892, hsa-mir-6893, hsa-mir-7-1, hsa-mir-7-2, hsa-mir-7-3, hsa-mir-7114, hsa-mir-718, hsa-mir-7705, hsa-mir-7706, hsa-mir-7854, hsa-mir-8063, hsa-mir-8072, hsa-mir-8075, hsa-mir-8089, hsa-mir-937, hsa-mir-939, hsa-mir-940, hsa-mir-9903

Level 2: binding at a promoter supported by high-throughput data (82):
hsa-mir-6847, hsa-mir-103a-2, hsa-mir-616, hsa-mir-6782, hsa-mir-548d-1, hsa-mir-4438, hsa-mir-4786, hsa-mir-943, hsa-mir-647, hsa-mir-6816, hsa-mir-6783, hsa-mir-4663, hsa-mir-4485, hsa-mir-6877, hsa-mir-636, hsa-mir-6727, hsa-mir-25, hsa-mir-7976, hsa-mir-6125, hsa-mir-6859-1, hsa-mir-4326, hsa-mir-4434, hsa-mir-1278, hsa-mir-5706, hsa-mir-4503,
hsa-mir-6512, hsa-mir-762, hsa-mir-6851, hsa-mir-6805, hsa-mir-3692, hsa-mir-1226, hsa-mir-6717, hsa-mir-6894, hsa-mir-3179-4, hsa-mir-106b, hsa-mir-7111, hsa-mir-4771-2, hsa-mir-5094, hsa-mir-4700, hsa-mir-3615, hsa-mir-93, hsa-mir-6859-3, hsa-mir-5009, hsa-mir-7110, hsa-mir-593, hsa-mir-5006, hsa-mir-1296, hsa-mir-4470, hsa-mir-5001, hsa-mir-3651,
hsa-mir-761, hsa-mir-6895, hsa-mir-4644, hsa-mir-6750, hsa-mir-1291, hsa-mir-4804, hsa-mir-3146, hsa-mir-3680-1, hsa-mir-5089, hsa-mir-6738, hsa-mir-4651, hsa-mir-499a, hsa-mir-6741, hsa-mir-6751, hsa-mir-3179-1, hsa-mir-6825, hsa-mir-6070, hsa-mir-3614, hsa-mir-6839, hsa-mir-4448, hsa-mir-6758, hsa-mir-1292, hsa-mir-1914, hsa-mir-562, hsa-mir-3115,
hsa-mir-6866, hsa-mir-4769, hsa-mir-4782, hsa-mir-6844, hsa-mir-4498, hsa-mir-6749, hsa-mir-6515
